Organism: Homo sapiens
Source: Harmonizome dataset Reactome Pathways 2024
Set type: pathway
Association: protein-pathway associations from curated pathways
Measurement: association by literature curation

Genes (18):
- HELZ2 (helicase with zinc finger 2)
- NCOA2 (nuclear receptor coactivator 2)
- TBL1XR1 (TBL1X/Y related 1)
- NCOA1 (nuclear receptor coactivator 1)
- CHD9 (chromodomain helicase DNA binding protein 9)
- RORA (RAR related orphan receptor A)
- MED1 (mediator complex subunit 1)
- PPARA (peroxisome proliferator activated receptor alpha)
- RXRA (retinoid X receptor alpha)
- EP300 (EP300 lysine acetyltransferase)
- TGS1 (trimethylguanosine synthase 1)
- SREBF1 (sterol regulatory element binding transcription factor 1)
- TBL1X (transducin beta like 1 X-linked)
- SMARCD3 (SWI/SNF related BAF chromatin remodeling complex subunit D3)
- CPT1A (carnitine palmitoyltransferase 1A)
- CARM1 (coactivator associated arginine methyltransferase 1)
- NCOA6 (nuclear receptor coactivator 6)
- CREBBP (CREB binding lysine acetyltransferase)

Gene set: RORA activates gene expression
Link: https://reactome.org/PathwayBrowser/#/R-HSA-1368082
